GO term: negative regulation of mitophagy
Species: Gallus gallus
Database: Gene Ontology annotations
Description: Any process that stops, prevents or reduces the frequency, rate or extent of mitophagy.
Identifier: GO:1901525
Synonyms: down regulation of macromitophagy; down-regulation of macromitophagy; downregulation of macromitophagy; negative regulation of macromitophagy
Parent terms: is a negative regulation of macroautophagy; is a regulation of mitophagy; is a negative regulation of autophagy of mitochondrion
Regulates: negatively regulates mitophagy
Child terms with annotated genes: negative regulation of type 2 mitophagy (2)
Aspect: biological process
Evidence codes: IEA electronic annotation

Genes annotated directly (3):
- PINK1 (PTEN induced putative kinase 1): involved in, IEA
- PPTC7 (PTC7 protein phosphatase homolog): involved in, IEA
- USP30 (ubiquitin specific peptidase 30): involved in, IEA

Further genes annotated to more specific terms (2):
- HTRA2 (HtrA serine peptidase 2)
- VPS13C (vacuolar protein sorting 13 homolog C)
